GO term: positive regulation of protein oligomerization
Species: Gallus gallus
Database: Gene Ontology annotations
Description: Any process that activates or increases the frequency, rate or extent of protein oligomerization.
Identifier: GO:0032461
Synonyms: up regulation of protein oligomerization; up-regulation of protein oligomerization; upregulation of protein oligomerization
Parent terms: is a positive regulation of protein-containing complex assembly; is a regulation of protein oligomerization
Regulates: positively regulates protein complex oligomerization
Child terms with annotated genes: positive regulation of protein homooligomerization (1)
Aspect: biological process
Evidence codes: IEA electronic annotation

Genes annotated directly (1):
- ZDHHC1 (zinc finger DHHC-type containing 1): involved in, IEA

Further genes annotated to more specific terms (1):
ABCA3
